Relations of Homo sapiens OPN1LW in MSigDB transcription factor motif sets, through Pathway Commons

OPN1LW has its expression controlled by CEBPA; CEBPB; ELK1; NF1.